lamin binding (GO:0005521)
Rattus norvegicus, miEAA, GO Annotations indirect mature

microRNAs (3):
- rno-miR-290
- rno-miR-30e-5p
- rno-miR-450a-5p
